Myeloid derived suppressor cell, Skin, Melanoma
Mus musculus, CellMarker 2.0

Papers: Targeted Therapy Given after Anti-PD-1 Leads to Prolonged Responses in Mouse Melanoma Models through Sustained Antitumor Immunity. Cancer immunology research 2021 (PMID 33653716)
Tissue: Skin
Condition: Melanoma

Marker genes (2):
- Gsr (glutathione reductase): reported as Gr-1; experiment (PMID 33653716)
- Itgam (integrin alpha M): experiment (PMID 33653716)
